beta-solamarine
Homo sapiens, Harmonizome dataset CTD Gene-Chemical Interactions

Link: http://ctdbase.org/detail.go?type=chem&acc=C026609
Set type: chemical
Association: gene-chemical associations by manual literature curation
Measurement: association by literature curation

Genes (11):
BAX, BCL2, BCL2L1, CASP3, CASP8, CASP9, CTSB, FADD, FAS, TNFRSF1A, TRADD
